Organism: Homo sapiens
Source: Harmonizome dataset InterPro Predicted Protein Domain Annotations
Set type: protein domain
Association: protein-protein domain associations by sequence similarity to domain signatures
Measurement: association by computational motif search

Genes (78):
- AIM2 (absent in melanoma 2)
- AIMP1 (aminoacyl tRNA synthetase complex interacting multifunctional protein 1)
- BRCA2 (BRCA2 DNA repair associated)
- CARHSP1 (calcium regulated heat stable protein 1)
- CCAR1 (cell division cycle and apoptosis regulator 1)
- CSDC2 (cold shock domain containing C2)
- CSDE1 (cold shock domain containing E1)
- CT55 (cancer/testis antigen 55)
- DARS1 (aspartyl-tRNA synthetase 1)
- DARS2 (aspartyl-tRNA synthetase 2, mitochondrial)
- DDIAS (DNA damage induced apoptosis suppressor)
- DHX8 (DEAH-box helicase 8)
- DIS3 (DIS3 exosome endoribonuclease and 3'-5' exoribonuclease)
- DIS3L (DIS3 like exosome 3'-5' exoribonuclease)
- DIS3L2 (DIS3 like 3'-5' exoribonuclease 2)
- EIF1AD (eukaryotic translation initiation factor 1A domain containing)
- EIF1AX (eukaryotic translation initiation factor 1A X-linked)
- EIF1AY (eukaryotic translation initiation factor 1A Y-linked)
- EIF2S1 (eukaryotic translation initiation factor 2 subunit alpha)
- EIF5A (eukaryotic translation initiation factor 5A)
- EIF5A2 (eukaryotic translation initiation factor 5A2)
- EIF5AL1 (eukaryotic translation initiation factor 5A like 1)
- EXOSC1 (exosome component 1)
- EXOSC2 (exosome component 2)
- EXOSC3 (exosome component 3)
- HELZ2 (helicase with zinc finger 2)
- IFI16 (interferon gamma inducible protein 16)
- KARS1 (lysyl-tRNA synthetase 1)
- LIG1 (DNA ligase 1)
- LIG3 (DNA ligase 3)
- LIG4 (DNA ligase 4)
- LIN28A (lin-28 RNA binding posttranscriptional regulator A)
- LIN28B (lin-28 RNA binding posttranscriptional regulator B)
- MCM2 (minichromosome maintenance complex component 2)
- MCM3 (minichromosome maintenance complex component 3)
- MCM4 (minichromosome maintenance complex component 4)
- MCM5 (minichromosome maintenance complex component 5)
- MCM6 (minichromosome maintenance complex component 6)
- MCM7 (minichromosome maintenance complex component 7)
- MCM8 (minichromosome maintenance 8 homologous recombination repair factor)
- MCM9 (minichromosome maintenance 9 homologous recombination repair factor)
- MEIOB (meiosis specific with OB-fold)
- MNDA (myeloid cell nuclear differentiation antigen)
- MRPL2 (mitochondrial ribosomal protein L2)
- MRPS12 (mitochondrial ribosomal protein S12)
- MRPS17 (mitochondrial ribosomal protein S17)
- NABP1 (nucleic acid binding protein 1)
- NABP2 (nucleic acid binding protein 2)
- NARS1 (asparaginyl-tRNA synthetase 1)
- NARS2 (asparaginyl-tRNA synthetase 2, mitochondrial)
- PDCD11 (programmed cell death 11)
- PNPT1 (polyribonucleotide nucleotidyltransferase 1)
- POLR2G (RNA polymerase II subunit G)
- POLR2H (RNA polymerase II, I and III subunit H)
- POLR3H (RNA polymerase III subunit H)
- POT1 (protection of telomeres 1)
- PYHIN1 (pyrin and HIN domain family member 1)
- RADX (RPA1 related single stranded DNA binding protein, X-linked)
- RNGTT (RNA guanylyltransferase and 5'-phosphatase)
- RPA1 (replication protein A1)
- RPA2 (replication protein A2)
- RPA3 (replication protein A3)
- RPA4 (replication protein A4)
- RPL8 (ribosomal protein L8)
- RPS11 (ribosomal protein S11)
- RPS23 (ribosomal protein S23)
- RPS28 (ribosomal protein S28)
- SPOUT1 (SPOUT domain containing methyltransferase 1)
- SRBD1 (S1 RNA binding domain 1)
- SSBP1 (single stranded DNA binding protein 1)
- STN1 (STN1 subunit of CST complex)
- SUPT6H (SPT6 homolog, histone chaperone and transcription elongation factor)
- TTC14 (tetratricopeptide repeat domain 14)
- YARS1 (tyrosyl-tRNA synthetase 1)
- YBX1 (Y-box binding protein 1)
- YBX2 (Y-box binding protein 2)
- YBX3 (Y-box binding protein 3)
- ZCCHC17 (zinc finger CCHC-type containing 17)

Gene set: Nucleic acid-binding, OB-fold
Link: https://www.ebi.ac.uk/interpro/entry/IPR012340
